Organism: Homo sapiens
Source: Harmonizome dataset Pathway Commons Protein-Protein Interactions
Set type: interacting protein
Association: protein-protein associations from low-throughput or high-throughput protein-protein interaction data
Measurement: association by data aggregation

Genes (41):
ADNP2, TUT4, ADNP, PRKACA, AGL, KPNA4, CBX1, H4C6, H3-4, TRIM28, FMN1, CHD3, H2AC4, H2AC7, H2BC3, NEDD8, ACP2, SSH1, SIRT7, BARD1, CCDC148, DTNA, POGZ, SMARCA4, KPNA3,
NINL, FAT1, CBX5, EIF5B, H2AZ2, CBX3, ZBED4, CHAF1B, INTS1, CHAMP1, SUMO1, CHD4, NLN, XRCC6, H2BC7, CHAF1A

Gene list: C2orf69
chromosome 2 open reading frame 69.  (NCBI Entrez Gene Database, 205327)
Link: http://www.ncbi.nlm.nih.gov/gene/205327
